Organism: Homo sapiens
Source: CellMarker 2.0
Tissue: Colorectum
Condition: Colorectal cancer

Marker genes (3):
- MZB1 (marginal zone B and B1 cell specific protein): experiment (PMID 33898197)
- JCHAIN (joining chain of multimeric IgA and IgM): experiment (PMID 33898197)
- DERL3 (derlin 3): experiment (PMID 33898197)

Cell type: B cell, Colorectum, Colorectal cancer
Cell Ontology: CL:0000236
Papers: Colorectal Cancer Stem Cell States Uncovered by Simultaneous Single-Cell Analysis of Transcriptome and Telomeres. Advanced science (Weinheim, Baden-Wurttemberg, Germany) 2021 (PMID 33898197)
